GO term: transmembrane protein transporter activity
Species: Gallus gallus
Database: Gene Ontology annotations
Description: Enables the transfer of a protein from one side of a membrane to the other.
Identifier: GO:0008320
Synonyms: protein transmembrane transporter activity
Parent terms: is a macromolecule transmembrane transporter activity; is a protein transporter activity
Aspect: molecular function
Evidence codes: IBA biological aspect of ancestor; IEA electronic annotation

Genes annotated directly (8):
- SEC61A1 (Sec61 translocon alpha 1 subunit): enables, IBA
- SEC61A2 (Sec61 translocon alpha 2 subunit): enables, IBA
- SEC62 (SEC62 homolog, preprotein translocation factor): enables, IBA
- TIMM17B (translocase of inner mitochondrial membrane 17B): contributes to, IBA
- TIMM22 (translocase of inner mitochondrial membrane 22): enables, IBA; IEA
- TIMM23 (translocase of inner mitochondrial membrane 23): enables, IEA; IBA
- TOMM22 (translocase of outer mitochondrial membrane 22): contributes to, IBA
- TOMM70 (translocase of outer mitochondrial membrane 70): contributes to, IBA

Genes annotated directly: enables, IEA (8):
- ABCA1 (ATP binding cassette subfamily A member 1)
- LOC121108872 (mitochondrial import receptor subunit TOM40 homolog)
- PEX13 (peroxisomal biogenesis factor 13)
- PEX14 (peroxisomal biogenesis factor 14)
- SEC61G (Sec61 translocon gamma subunit)
- TMED10 (transmembrane p24 trafficking protein 10)
- TOMM20 (translocase of outer mitochondrial membrane 20)
- TOMM40L (translocase of outer mitochondrial membrane 40 like)
